Organism: Homo sapiens
Source: Harmonizome dataset MiRTarBase microRNA Targets
Set type: microRNA
Association: target gene-microRNA associations from low-throughput or high-throughput microRNA targeting studies
Measurement: association by data aggregation

Genes (181):
SH3RF1, ZNF20, DNAJC8, MT-ND5, ADGRV1, PRRC2B, CYP1A1, MLF2, EEF2, UBR4, DICER1, SET, CDC25B, TSC2, SHROOM2, NOCT, MT-ND4, HIF1AN, PTMS, ELP1, PHGDH, MLH3, POLG, HECTD4, PPRC1,
PRRC2A, GPI, VCP, RPL8, PITPNM2, LRP3, MT-CO3, CHRM3, TMEM63B, RACK1, SNRPD2, HMGA1, CTSK, TXN2, EEIG1, KAT6A, SH3GL1, ETV6, MTA3, ZNF703, DHRS11, ATAT1, LGALS3BP, KDM2A, MAP1S,
RPL27A, SLC7A5, ACTMAP, UBC, TMX2, PELI1, MCM10, ARID1A, NDST1, PUM1, SPINDOC, SF3B4, MAPK8IP2, PSPH, CCNK, VARS1, SEC24B, HIPK2, RPUSD3, GAPDH, HOXA6, PLAGL2, EGLN1, PIK3R2, NDE1,
VMP1, RPRD2, NUDC, NPM1, MACF1, NONO, ZMAT5, POGK, TOMM22, RAPGEFL1, BRD2, DOCK1, TTLL12, ARF1, PPP1R1A, HLA-E, NOB1, SPATS2, SRCAP, H2BC21, PTP4A2, TTL, RPAP1, MIEF1, PKM,
PTMA, ZFHX4, EIF5A, RBM20, MAPK7, CXADR, MLEC, ZC3H7B, H2BC18, FAT3, OSBPL9, NUP210, ACTN4, SETDB1, ERO1A, ERCC1, PRPF8, IRF1, RPF1, PBXIP1, H2BC17, TTC12, MT-ATP6, CAPNS1, NOP2,
SENP3, SUPT16H, DCAF8, MPP2, CHTOP, CCDC184, HSP90AB1, MARS1, LTAP1, ZBTB22, H2BC5, MT-ND2, LMNA, H2BC4, AARS1, SBF1, KDM5B, EEF1A1, LYPLA2, SCN1B, ARHGAP35, CHCHD6, HSPA1B, MT-CO2, CHTF8,
HES1, ZBED1, SERTAD2, SLC25A1, GLUL, EDF1, SNRPC, NAT14, RNF6, KCNH1, RPLP1, FBXL16, ITSN1, TUBA1C, CDKN2A, SEC63, BOP1, TLE3, ZNF777, FGFR1, SMARCAL1, SPI1, TUBA1B, PCGF2, CRTAP,
TBC1D20, PLCXD1, SATB1, CTNNA1, ZNF219, GRINA

Gene list: hsa-miR-296-3p
Link: http://mirtarbase.mbc.nctu.edu.tw/php/detail.php?mirtid=MIRT006973
